Gene set: GOBP_REGULATION_OF_DNA_BINDING
Species: Homo sapiens
Database: MSigDB 2026.2.Hs, GO biological process
Description: regulation of DNA binding
Exact source: GO:0051101

Members (39):
- CPNE1 (copine 1)
- E2F1 (E2F transcription factor 1)
- EDF1 (endothelial differentiation related factor 1)
- NIBAN2 (niban apoptosis regulator 2)
- PYHIN1 (pyrin and HIN domain family member 1)
- SUMO4 (small ubiquitin like modifier 4)
- PLAUR (plasminogen activator, urokinase receptor)
- EGF (epidermal growth factor)
- LEF1 (lymphoid enhancer binding factor 1)
- NFIB (nuclear factor I B)
- GATA3 (GATA binding protein 3)
- RB1 (RB transcriptional corepressor 1)
- SKI (SKI proto-oncogene)
- POU4F2 (POU class 4 homeobox 2)
- ILRUN (inflammation and lipid regulator with UBA-like and NBR1-like domains)
- GTF2B (general transcription factor IIB)
- RSF1 (remodeling and spacing factor 1)
- ZBTB7A (zinc finger and BTB domain containing 7A)
- HJURP (Holliday junction recognition protein)
- IFI16 (interferon gamma inducible protein 16)
- DOT1L (DOT1 like histone lysine methyltransferase)
- TFAP4 (transcription factor AP-4)
- TXN (thioredoxin)
- IGF1 (insulin like growth factor 1)
- NSD1 (nuclear receptor binding SET domain protein 1)
- RNF220 (ring finger protein 220)
- POU4F1 (POU class 4 homeobox 1)
- SIRT2 (sirtuin 2)
- FOXC1 (forkhead box C1)
- HMGB1 (high mobility group box 1)
- SOX11 (SRY-box transcription factor 11)
- ZC4H2 (zinc finger C4H2-type containing)
- HES1 (hes family bHLH transcription factor 1)
- JUN (Jun proto-oncogene, AP-1 transcription factor subunit)
- MMP9 (matrix metallopeptidase 9)
- ZNF593 (zinc finger protein 593)
- HMGA2 (high mobility group AT-hook 2)
- TRIM6 (tripartite motif containing 6)
- H1-0 (H1.0 linker histone)
